# TBRG4

Organism: Homo sapiens
Source: miEAA, miRTarBase mature

microRNAs (27):
- hsa-let-7b-5p
- hsa-miR-129-5p
- hsa-miR-15b-5p
- hsa-miR-16-5p
- hsa-miR-190a-3p
- hsa-miR-3194-3p
- hsa-miR-329-3p
- hsa-miR-362-3p
- hsa-miR-3672
- hsa-miR-3941
- hsa-miR-431-5p
- hsa-miR-4524a-3p
- hsa-miR-4789-3p
- hsa-miR-4789-5p
- hsa-miR-4797-5p
- hsa-miR-493-5p
- hsa-miR-5007-5p
- hsa-miR-5011-5p
- hsa-miR-5580-3p
- hsa-miR-5591-3p
- hsa-miR-5691
- hsa-miR-603
- hsa-miR-6805-3p
- hsa-miR-6864-3p
- hsa-miR-8055
- hsa-miR-8485
- hsa-miR-924
